calmodulin-dependent protein kinase activity
Homo sapiens, Harmonizome dataset GO Molecular Function Annotations 2015

Catalysis of the reactions: ATP + a protein serine = ADP + protein serine phosphate; and ATP + a protein threonine = ADP + protein threonine phosphate. These reactions require the presence of calcium-bound calmodulin. (Gene Ontology, GO_0004683)

Link: http://amigo.geneontology.org/amigo/term/GO:0004683
Set type: molecular function

Genes (31):
CAMK1 CAMK1D CAMK1G CAMK2A CAMK2B CAMK2D CAMK2G CAMK4 CAMKK1 CAMKK2 DAPK1 DAPK2 DAPK3 DCX ITPKA MAPKAPK2 MAPKAPK3 MAPKAPK5 MKNK1 MKNK2 MYLK MYLK2 MYLK3 NEXN PHKA1
PHKA2 PHKB PHKG1 PHKG2 PNCK PTK2B
